Transcription factor: ZNF534 (zinc finger protein 534)
Species: Homo sapiens
Database: ChEA3 tissue library, colon
Content: genes co-expressed with the factor in samples of this tissue

Co-expressed genes (300):
RPL31P54, SPATA16, LCE6A, OR4D11, RP11-561N12.8, XXBAC-BPG13B8.11, MRM3P2, WDR95P, LDHBP3, MTND1P28, CTD-3107M8.2, AC092646.2, RFPL4AP3, IFNWP18, BRD7P1, VN2R1P, C1DP5, RP11-15E1.6, CXADRP2, CYCSP26, OR4F4, DUX4L31, OR4A18P, RPS2P45, KLHL10,
SDAD1P3, RFC5P1, RP5-891H21.5, ARL2BPP7, ATF4P1, ATF4P2, AC022153.1, C11orf98P1, ALDH7A1P1, RP11-545E8.1, RP11-429P7.1, CIMIP7, ELOCP24, ODF4, AC019178.3, RP11-286H14.2, ADAM3B, RP11-429P3.2, RP11-703P11.1, KRTAP5-3, RNF17, DMP1, AMY1A, PRAMEF22, SAMD7,
TRIM64B, RP11-614F17.1, RPL17P40, DEFB108B, RP11-8H2.1, VRTN, RP11-39H3.1, C1orf141, C10orf67, RP11-139G7.1, SCGB1D4, RP11-185O21.1, GUCA1C, PRAMEF14, FAM90A28P, CTC-559E9.13, RP11-348A7.1, OR2D2, RP11-606P2.1, ACTR6P1, OR4D10, RP11-448N11.2, GLT6D1, IFNWP9, AC013474.4,
RP11-718B12.5, MOGAT1, RP11-405F3.2, KRTAP5-7, DEFB108E, CTC-412M14.5, OOSP1P1, RP11-769N22.2, OR7E18P, FAUP2, RP11-666A1.7, DPPA2P2, TGM5, RP11-266L9.1, RP11-81A1.3, KYNUP1, SGO1P2, OR10T1P, Z95114.7, KCNK18, LRRC37A14P, NANOGP1, RP11-95P2.4, RP11-606M12.1, LUZP4P1,
RP11-218D6.3, NDE1P2, OR8J1, RGS22, TVP23CP1, OR2U1P, HTR3D, AL662852.1, AL929561.1, BX248413.1, CR388407.1, CR547123.1, CR933783.1, TRIM60P17, OOSP2, RPS3AP24, OR5W2, RP11-466F5.6, SOD1P1, ZNF965P, RP11-211A18.2, NIFKP1, NLRP5, CTB-95D12.1, RP11-571E6.4,
TXNDC2, ZPBP2, CFL1P1, CCDC30, OR6C6, AC127383.1, AC112220.2, OR13C3, VN1R53P, MUC22, NPM1P49, RP11-204M4.1, SNX31, DCAF4L2, RPS3AP35, HMGN2P9, HNRNPA1P30, WHAMMP3, RSPO1, TAAR5, MTCO3P20, RP3-474G15.1, RP11-132J14.3, OR1J1, APOBEC2,
PRAMEF35P, CEACAMP10, RP11-380I10.2, GOLGA8IP, NMD3P2, GAPDHP57, AC009091.1, MYH8, TRAV7, OR4N3P, XXYAC-YM21GA2.1, RP11-72M10.7, CCDC38, MTND6P13, ZSWIM5P2, TNR, OFD1P4Y, FAM47E, DYDC2, RP11-613G13.1, MEMO1P3, XXBAC-B33L19.15, RP11-59K5.1, ETF1P3, OR5H7P,
TOMM20P3, UBTFL1, OR5BB1P, RP1-69E11.3, KRT25, GLYATL1B, OR5M2P, RP11-179G8.1, LMOD2, RP11-402G3.6, CYP46A1, PRDM14, ZNF471, CCDC54, YTHDF1P1, SNTN, TSPY11P, MTND6P7, OR4D5, NANOGNBP2, AC073387.2, AC004076.7, MTCYBP17, AC073109.2, ICE2P1,
RP11-457P14.6, RPSAP23, RPS3AP14, OR52S1P, OR5F1, OR7D2, SPMIP7, CFAP92, MRE11P1, RP1-91J24.1, FCF1P6, TMEM202, CDY22P, RPS12P10, RP11-166J22.1, IFNWP5, CUBNP2, CNGB1, WNT8A, TVP23BP1, ADAM24P, BMI1P1, DYNAP, RP11-111G20.3, PIEZO1P2,
CTD-3233P19.8, GJE1, TPRXL, RP11-335M9.1, SPAG11A, RANP5, RPL7AP69, PRAMEF17, GRM1, ABCA17P, RP11-66C24.1, RP5-1068B5.1, AANAT, CTXN3, RP11-432M8.10, GSTM3P2, HYDIN, ZNF886P, OR4A6P, FRG2MP, GNAI2P2, MTND2P19, MGAT2P1, RP13-362E11.3, RP11-167P22.5,
RP11-502M1.1, AADACL4, RPSAP21, RP11-460B17.1, OR4G11P, KRT18P49, RP11-751L19.1, ESR2, SLC22A2, RP11-626I20.2, RP11-241F15.1, RP11-213G2.5, GPR83, RP11-692E14.1, TBX5, RP11-215I16.1, RP11-499P1.1, RP11-360A9.3, RP11-379B18.1, ERVW-1, RP4-725K1.1, RP11-1E11.1, EIF3EP2, TEKT5, DMC1,
ADAMTS20, PSMA6P3, HMGB1P25, CH17-13I23.2, DUX4L46, SHC4, RP11-678L1.1, RP11-580P21.1, CLNS1AP1, DPRXP5, KASH5, TRAPPC3L, RP11-776K3.1, TRPM1, EDDM3A, BMPR1B, KCNV1, SCRG1, ELOCP3, PNLIP, CD200R1L, OR10J4, DUXA, KIF6, OR4A12P
